# positive regulation of myeloid leukocyte cytokine production involved in immune response

Organism: Homo sapiens
Source: Gene Ontology annotations
Aspect: biological process
Evidence codes: IEA electronic annotation

Any process that modulates the rate, frequency, or extent of the production of a cytokine that contributes to the immune response.

Genes annotated directly (1):
- MIF (macrophage migration inhibitory factor): involved in, IEA

Further genes annotated to more specific terms (18):
BCL10 CD74 DDX1 DDX21 DHX36 HLA-G KIT LAPTM5 LILRB1 MAVS NR4A3 PLCG2 RIGI RTN4 SEMA7A SIRT1 TICAM1 WNT5A

Identifier: GO:0061081
Parent terms: is a positive regulation of cytokine production involved in immune response
Regulates: positively regulates myeloid leukocyte cytokine production
Child terms with annotated genes: positive regulation of myeloid dendritic cell cytokine production (6); positive regulation of mast cell cytokine production (3); positive regulation of macrophage cytokine production (9)
